Temporal Arteritis
Homo sapiens, DisGeNET, all sources

UMLS: C1956391
Class: Disease or Syndrome

Score 0.3 or more (1):
- PTPN22 (protein tyrosine phosphatase non-receptor type 22)

Score 0.1 to 0.3 (4):
HLA-DRB1 HLA-DRB9 PLG P4HA2

Score below 0.1, mostly text-mined (1):
- RBM45 (RNA binding motif protein 45)
